vesicle
Saccharomyces cerevisiae S288C, Gene Ontology annotations

Any small, fluid-filled, spherical organelle enclosed by membrane.

Identifier: GO:0031982
Parent terms: is a membrane-bounded organelle
Child terms with annotated genes: vesicle membrane (177); intracellular vesicle (307); extracellular vesicle (2)
Aspect: cellular component
Further genes annotated only to more specific terms: 302
Evidence codes: EXP inferred from experiment; IBA biological aspect of ancestor; IDA direct assay; IEA electronic annotation

Genes annotated directly (10):
- CCZ1 (Ccz1p): located in, EXP PMID:32391792; IEA
- GAS1 (1,3-beta-glucanosyltransferase GAS1): located in, IEA
- MLC1 (Mlc1p): located in, IDA PMID:12456647
- MYO2 (myosin 2): located in, IDA PMID:12456647
- RCR2 (Rcr2p): located in, IDA PMID:17287526
- SEC4 (Rab family GTPase SEC4): located in, IDA PMID:12456647
- SMF2 (divalent metal ion transporter SMF2): located in, IEA
- SWA2 (auxilin-like protein SWA2): is active in, IBA
- YKT6 (palmitoyltransferase YKT6): is active in, IBA
- YPT10 (Rab family GTPase YPT10): located in, EXP PMID:32391792; IEA
